# Acute infantile liver failure-multisystemic involvement syndrome ORPHA:370088

Organism: Homo sapiens
Source: Enrichr library Orphanet Augmented 2021
Set type: genes associated with a disease
Resource: http://www.orphadata.org/

Genes (101):
ABCE1, ANAPC1, BAZ1B, BMS1, CAND1, CANX, CAPRIN1, CCT8, CKAP5, CPSF2, CSE1L, CSNK2A1, DDX1, DHX15, DHX9, EIF3A, EPRS1, FARSB, FXR1, G3BP1, GART, GEMIN5, GTF3C3, HAUS6, HEATR1,
HNRNPR, HSP90AB1, HSPA9, HSPD1, IARS1, INTS13, IPO5, IPO7, IPO9, KPNB1, LARS1, LRPPRC, MATR3, MCM4, METAP2, MRPL3, MRPS27, MTREX, NAA15, NAA25, NAE1, NARS1, NCBP1, NDC1, NOC3L,
NPM1, NUCKS1, NUDCD1, NUDT21, NUP107, NUP133, NUP155, NUP160, NUP205, OLA1, PAICS, PDCD11, PDS5A, POLA1, POLR2B, PPAT, PRKDC, PUS7, RAD54B, RARS1, RBMX, SERBP1, SET, SF3A3, SF3B3,
SMARCAD1, SMARCC1, SMC2, SRP72, SSB, SSRP1, SUPT16H, TARS1, TCERG1, TNPO1, TSR1, U2SURP, UBA2, UTP20, WDHD1, WDR12, WDR3, WDR36, WDR43, WDR75, XPO1, XPO5, XPOT, XRCC5, ZMYM4,
ZNF146
